Organism: Mus musculus
Source: DoRothEA, low-confidence levels D and E
Confidence scale: A (highest, curated) to E (lowest, predicted from motifs or co-expression)

Confidence E, positive mode of regulation (927):
Megf10, Ptpn7, Rer1, Rdh13, Akp3, Lmtk3, Furin, Vwa5b2, Lrrc8a, Prodh2, Nsd2, Defa17, Ggt5, Spock3, Vars1, Lrrn2, Pgk1, Mmp2, Klf13, Krt80, Apol9b, Tspear, Cpeb2, Tlx1, Ngb,
Bnip5, Cachd1, Smpd3, Try4, Zfp78, Dct, Cpn1, Apof, Cbr3, Spata31d1c, Arhgap6, Mmp17, Pkm, Gpld1, Sox18, Ly6g6c, Rasl11b, Serhl, Grik4, Ranbp10, Shfl, Matk, Nlgn3, Ms4a6b, Nacc1,
Adgra1, Gabra6, Krtap3-1, Ctxn3, Bex3, Fxyd7, Tnks, Hoxc13, Cldn2, Tbc1d1, Il19, Fam181a, Krtap8-1, Hemgn, Tgif2, Rnf215, Barhl1, Ugt3a1, Foxn3, BC048403, Traf4, Pnkd, Adgra2, Erbb2, Sra1,
Nkx1-2, Kcnip2, Foxn1, Eeig1, Sim1, Acads, Foxo3, Myog, Ppp1r12c, Lrrc4b, Slx1b, Lhx1, Abl1, Slc4a8, Tyro3, Deup1, Sh3bp2, Lrrc10, Pa2g4, Defa20, Bco1, Eya2, Fam120c, Banf2, Chmp2a,
Klf15, Defa40, Krtap12-1, Nphs1, Krt31, Atp7a, Lst1, Atp2a1, Slc10a2, Nol4l, Pou3f4, Tspan12, Cacna1g, Apol9a, Alx3, Cdc34, BC035947, Bpifa5, Slc16a1, Hmx3, Unc93a2, Aimp1, Wasf3, Abhd12b, Syt6,
Rasa4, Chrm3, Eef1d, Tmem45b, Grm4, Il17ra, Rpl10l, Lims2, Krt33b, Semg1, Osgin1, Oxct1, Krtcap2, 4933402J07Rik, Leprot, Ascl2, Peli3, Scx, 1600012H06Rik, Dnajc5g, Gabrg2, Dusp9, Rgs7, Vgf, Sdc3,
Tdrd7, Flad1, Dlx4, Arhgef12, Nbea, Phf19, Ttyh3, Trappc3l, Map3k10, Carmil3, Apol11b, Pgap3, Pef1, Cryba2, Baz1a, Stpg1, Gse1, Anapc2, Gp6, Glra2, Dpep1, Nhsl3, Hcrt, Rsph6a, Prob1,
Snx14, Asb1, Soat2, Tex55, Ctxn1, Glb1l2, Sprr4, Rfx3, Fmr1nb, Kat8, Dnm1l, Lamb1, Mrpl40, Clcnkb, Prap1, Krt33a, Ntsr1, Pcdh11x, CK137956, Htr5a, Lrrc43, Gdnf, Nat8f4, Stx12, Ajap1,
Defa3, Rab9, Cst9, Aldh1l1, Defa26, Ldb1, Zswim2, Syngr3, Asl, Tnc, Ddi1, Irf8, Klf11, Ncor2, Hsd3b7, Uvrag, Wnt3a, Mcf2l, Memo1, Nat8f5, B4galnt3, Wdr59, Ecpas, Defa42, Kif13b,
Pparg, Try10, Slpi, C1ql2, Ddx25, Shroom2, Alppl2, Tmem144, Neurod6, Tmem135, Nfic, Gnl3l, Chct1, Col2a1, Defa33, Tepsin, Shd, Rnf11, Cibar2, Parp10, Cnpy1, Krt73, Gramd2b, Zswim7, Tagln,
Zp2, Onecut3, Fam89a, Ggt6, Nolc1, Hoxa13, Pglyrp2, 2610028H24Rik, Garin3, Csk, Cimip4, Fmc1, Chrm1, Mapk12, Krt36, Atp1a2, Stk39, Fasn, Gng4, Myo18a, Ift74, Obscn, Asic2, Ush1c, Unkl,
Tnfsf15, Zc4h2, Svs3b, Enpp7, Defa2, Lrrc10b, Srcin1, Arr3, Lgi4, Bex4, Tmem11, Defa43, Kyat1, Defa21, Apol10a, Iglc4, Tbc1d9, Pmch, Ssb, Stat5a, D630023F18Rik, Pomgnt1, D1Pas1, Prss2, Pgk2,
Mbl2, Cyb561, Ttc9b, Plcz1, Krtap1-5, Plcb3, Shbg, Nppa, Tcirg1, Trpv1, Spmap2, Smarcal1, Cyp4a31, Fbxl20, Krt34, Arid5a, Spmip9, Glud1, Nfia, Bex6, Usp48, Unc93a, Ssbp4, Ovol2, Pax2,
Kars1, Cyp4a32, Dusp15, Uhrf1, Pgghg, Nwd2, Tc2n, Supt5, Setd2, Slc22a6, Cdk5rap2, Vav2, Lrrc27, Lin7b, Commd5, Dhcr7, Hhat, Nadk, Mtss2, Esr2, Zmiz1, Txnrd2, Nhs, Stam2, Tyw5,
Sh3rf3, Cimip1, Csn3, Dst, Zbtb7c, Cck, Kif26a, B4galt6, Defa31, Mrps26, Klhl30, Sox10, Gng13, Iqcf1, Fshb, Tdrp, Zfp36l2, Ms4a6d, Actr3b, Carhsp1, Odf2, Garin5b, Znrf4, Defa32, Ndrg4,
Ms4a6c, Acaa1b, Pcdh17, Trim46, Defa34, Anxa5, Cyp4a10, Gpr108, Olig2, Kcnc4, Epn2, Defa37, Tmem101, Thy1, Ptp4a3, Olfm3, Zfp668, Slc45a3, Zdhhc9, Foxg1, Krt75, Pdcl2, Dkk3, Acap3, Mtf2,
Ubl4a, Wdfy2, Ist1, Jarid2, Mapkbp1, Lrrc8b, Spata20, Tle5, C1qtnf6, Myod1, Dll3, Defa38, Cbfb, Fezf2, Defa41, Tnip1, Tlr9, Catsper2, Zfp646, Mroh7, Umod, Acaa1a, Lyset, Kank2, Mmd2,
Piezo2, Msrb1, Stk32a, Oat, Hpd, Gnai2, Them4, Ina, Fscb, Nkx2-2, Plec, Slco6c1, Nat8f6, Nat8f7, Abcb9, Dmrtc2, Slc25a31, Nr3c1, Mustn1, Krtap1-3, Sat2, Foxa2, Slc17a6, Arhgef16, Lrcol1,
1110059E24Rik, Slc30a3, Rimkla, Josd1, Grhl1, Defa27, Abcc12, Defa30, Actb, Iglc1, Stk32c, Defa5, Itih5, Cd59b, Etv4, Adra2a, Nkx6-1, Bambi, Herc2, Iglc3, Grik3, Nat8, Nxph1, Arnt2, Thpo,
Wac, Kncn, R3hdm2, Alpi, Mt4, Nek8, Ttll9, Krtap10-4, Zpbp, Arfrp1, Atxn3, Dnajc28, Stard10, Arid3a, Cstdc2, Surf4, Shf, Wdr1, Zfp655, En2, Zbed3, Pglyrp4, Elovl1, Sfxn5, Cln8,
Derl3, Nat8f2, Clcnka, N4bp2l2, Rpl18a, Slc25a45, Pcsk2, Tmem235, Spag9, Fgfrl1, Inpp5b, Spata16, Dusp2, Zfp961, Etv5, Tbc1d22a, Cyren, Krtap1-4, Optn, Svs3a, Isx, Htt, Ccdc3, Nfatc4, Edar,
Dnmt3l, Ms4a15, Papln, Epha5, Zfp382, Calml3, Slc33a2, Thap12, Rpe, Cxadr, Prcd, Trim71, Irag1, Cyba, Polr2j, Defa28, Dynll2, Nav1, Id2, Chd5, Gk2, Otos, Wdr27, Etl4, Cyp21a1,
Slc32a1, Ddo, Lrp3, Lpin1, Il23a, Ssna1, Defa23, Gpr6, Adap1, Hao1, S100a3, Spaca1, Bpifa3, Tesk2, Sema4b, Plppr1, Foxn4, Cerk, Sohlh1, Grina, Mllt6, Tmem270, Serpinc1, Nrep, Arhgef10l,
Fam50b, Pgm2, Spata13, Fam47e, Gnal, Zfp65, Mmp15, Ggt1, Pde8b, Thra, Ttc21a, Samd11, Wdr86, Rptn, Cracdl, Ubtf, Kcnip4, Plaa, Spata31d1b, Tedc2, Tob2, Gfi1, Tbc1d21, Nell1, Espnl,
Dnajb2, Renbp, Ptch2, Itsn1, Krtap3-3, Zhx1, Paqr5, Ckm, Sbf1, Cdc34b, Pkd1, Defa24, Tbck, Spaca7, Cxcl14, Jakmip3, Vps35l, Spata31d1d, Ptpn6, Htr2c, S100a8, Atoh1, Adam2, Spaca3, Nos2,
Ccdc82, Dnajb8, Unk, Sppl2c, Mlx, Jrkl, Actl9, Rasd2, Pus3, Naa10, Akt2, Dglucy, Ccdc24, Ccer1, Ldlrad4, Mesp1, Nol3, Hif3a, Ascl5, Ripply2, Trh, Cx3cl1, Slc6a2, Plppr5, Defa29,
Map3k15, Ank1, Ctdsp1, Sin3a, Syngr4, Mpped1, Agap1, Apol11a, Spem1, Phaf1, Oaf, Igfbp7, Mterf4, Htatsf1, Cemip2, Amer3, Chd4, Prss1, Tubb1, Prss3, Nedd1, Dusp4, Tex10, Fam13c, Klhl29,
Alg9, Apol10b, Eif4g3, Klhdc4, Ogfr, Polr2f, Fah, Myh8, Syne4, Smad7, Evx1, Fam221a, Fbxo41, Gh, Col18a1, Try5, Vgll2, Neurod1, Guca2b, Hira, Map2k5, Styxl1, Cyp4a30b, Flnc, Dcdc2a,
Trappc10, Sbk1, Notum, Mtss1, Irf4, Pdha2, Tmigd1, Nyap1, Dgkk, Defa35, Whr1, Vash1, Lmntd1, Hes6, Arhgap23, Ankrd34b, Cd59a, Ece1, Ankrd17, Nabp1, Tes, Zfp266, Kcnk2, Serpina7, Zc3h4,
Plpp2, Galns, Ccl24, Unc5d, Gnb5, Susd2, Hoxb3, C1ra, Espl1, Msmp, C1rb, Ms4a3, Abraxas2, Cenpm, Krt82, P2rx3, Dzip3, Uvssa, Foxj1, Zfat, Crh, Rttn, Cercam, Spata31d1a, Defa36,
Dmrtb1, Krtap3-2, Cimip6, Fam114a1, Ctnna2, Fam216b, Asb2, Psmd6, Ulbp1, Dysf, Cst8, Znhit3, Trp73, Naa35, Gmeb2, Crebbp, St6galnac2, Unc13d, Dock8, Pmepa1, Ddx3x, Noc2l, Obsl1, Otx2, Tsnaxip1,
Zgpat, Nat8f1, Itpk1, Plekhg5, Pfkfb3, Acad9, Gtse1, Insm1, Mif4gd, Frmpd2, Dmrt1, Tmsb10, Ccdc154, Cbx4, Apaf1, Rab26, Sema3f, Slitrk1, AY761185, Klk14, Or1j4, Tssc4, Zfand6, Ptk2b, Krtap4-7,
Gata2, Wdr90, Uncx, Cd8a, Il27, Slc29a2, Ssh2, Nrarp, Thap1, Myd88, Ppp1r17, Islr2, Prr29, Mad2l1bp, Zfp512b, Ndnf, Ovol3, Mrpl52, Micos13, Aqp12, Avp, Lcn12, Elmo1, Ntsr2, Defa22,
Tmco5a, Tln1, Plch2, Efna3, Atp4b, Tmem47, Mroh1, Gnl2, Anks1b, Pth, Prkag2, Atp6v0a4, Atp12a, Nat8f3, Tbl1xr1, Cenpo, Pim2, Slc15a3, Lenep, Setd7, Lhx3, Iglc2, Tcea2, Prrc2b, Wnt16,
Sall3, Bpifc, Adam30, Med30, Grsf1, Galnt9, Defb36, Krtap9-5, Slco1b2, Rit2, Ncln, Npepl1, Tubb3, Krtap5-2, Ralyl, Nek7, Galnt5, Actrt2, Irf5, Zfp839, Hoxd13, Stard3, Gas2, Nsmce4a, Barhl2,
Suv39h2, Ythdf1, Six6, Nit2, Cylc2, Elovl5, Zic5, Slco6d1, 9130401M01Rik, Scmh1, Spag4, Tnp1, Il17re, Acsl1, Moap1, Defa25, Krtap9-3, Bpifa1, Cars2, Ugt3a2, Foxred1, Krtap10-10, Atp5me, Wdr81, Gspt1,
Hps3, Stx1b, Ccdc185, Cacng2, Arhgef9, Ahdc1, Gtsf1l, Defa39, Lepr, Rap2c, S100a4, Sema7a, Hlf, Rorc, Cend1, Slc41a1, Kcnq1, Apob, Myl7, Cdip1, Smim10l2a, Nppb, Abhd17b, Nek6, Hsd11b2,
Cylc1, Trip6

Transcription factor: Zic3 (zinc finger protein of the cerebellum 3)
